Organism: Homo sapiens
Source: Rat Genome Database disease ontology annotations
Evidence codes: EXP inferred from experiment; IEP expression pattern; ISO sequence orthology

Genes annotated directly (4):
- PNKP (polynucleotide kinase 3'-phosphatase): EXP from CTD PMID:20118933
- RECQL4 (RecQ like helicase 4): ISO PMID:25859855
- SMARCC1 (SWI/SNF related BAF chromatin remodeling complex subunit C1): IEP PMID:31922331
- WRN (WRN RecQ like helicase): EXP from CTD PMID:29616805

Further genes annotated to more specific terms (206):
RNASEL, MSH6, IL2, NSMCE3, LOC112486223, PRF1, ADA2, NBN, LMNA, RYR1, ERCC5, TGFBR2, IKBKB, IFNG, HIRA, NSMCE2, GCK, BAX, TCF4, RFWD3, CDH1, CD247, CHD7, APC, MTHFD1,
CD3D, CA12, TFRC, POLGARF, MAD2L2, HDAC4, CDKN1B, PIBF1, AOPEP, CA9, PTPRC, KCNG3, FANCM, EXTL3, ZNF276, PRKDC, HIF1A, ERCC2, MALT1, SMAD2, CYP2A7, RHOH, JAK3, TAP1, CLCN5,
CD3E, RFXAP, AK2, RAD51, RNASET2, LIG1, KRAS, EIF2B2, CTNNA1, PTPN11, MSH2, TGFBR1, RAD51C, CFTR-AS1, SIX3, MRE11, ANAPC1, BRIP1, CA2, FOXN1, PEX5, ADA, POLG, UNG, KIF7,
LOC129933706, SLC22A9, FAAP100, XPC, CARD11, ACVR2A, VDAC2, EPO, PSMB10, LOC107303338, EPCAM, ERCC6, DNA2, RB1, FANCE, LIG4, LCK, MIR559, ERCC4, MYOC, UBE2T, FHIT, BRCA2, TP53, DDB1,
MLH3, ARID1B, SMAD4, PMS2, EPM2AIP1, THUMPD1, FANCC, MLH1, PPM1B, FANCL, ERCC1, FANCI, SLX4, RFXANK, C11orf65, XPA, BAK1, MX1, SMAD3, RAD50, FANCB, STIM1, SALL4, DOCK8, FANCG,
FANCA, CTPS1, BIK, POLH, GSTM1, SMARCA4, LOC129933707, CORO1A, BRAF, CIITA, MSH2-OT1, SPATA2L, IL10, PALB2, RAG2, AIMP2, DOK7, SUPT16H, LOC126861898, XRCC2, IL7R, BRCA1, RPS20, ATM, PCNA,
WRAP53, PGM3, TAP2, CD44, FLT3LG, NHEJ1, IL2RG, DDB2, TXNDC15, NUDC, FANCD2, ERCC3, ACVRL1, INPP5D, RFX5, BLM, NAA10, E2F4, CHEK2, CD3G, LOC129933695, FANCF, DCLRE1B, FANCD2OS, GSTT1,
ORAI1, MYH7, MCM4, STK4, IL6, CDKN2A, TAPBP, BCL11B, DCLRE1C, PNP, CTSA, TNF, PMS1, TPP1, RAC2, RAG1, VRK2, ALDH4A1, ZNF469, LOC129933696, PIK3R5, LOC129936471, KDM2B, TERF2, TAF1B,
USP1, LOC129936466, ASTE1, FBXO11, MARCKS, ZAP70

Disease: DNA Repair-Deficiency Disorders
Disorders resulting from defective DNA REPAIR processes or the associated cellular responses to DNA DAMAGE.
Identifier: DOID:9008840
Synonyms: Chromosome Instability Syndrome; Chromosome Instability Syndromes; Deficient DNA Repair; Deficient DNA Repairs; DNA Repair-Deficiencies; DNA Repair Deficiency
Parent terms: is a disease of metabolism
Child terms with annotated genes: xeroderma pigmentosum (13); immunodeficiency 54 (1); ataxia telangiectasia (16); Fanconi anemia (45); Bloom syndrome (4); Rothmund-Thomson syndrome (3); Li-Fraumeni syndrome (6); Lynch syndrome (64); Werner syndrome (4); severe combined immunodeficiency (63); Nijmegen breakage syndrome (3); Lung Damage, Immunodeficiency and Chromosome Breakage Syndrome (1); Nijmegen Breakage Syndrome-Like Disorder (1)
